Organism: Drosophila melanogaster
Source: Gene Ontology annotations
Aspect: biological process
Evidence codes: IBA biological aspect of ancestor

Genes annotated directly (2):
- CG30487 (uncharacterized protein): involved in, IBA
- CG5056 (uncharacterized protein): involved in, IBA

GO term: cellular response to hydrogen peroxide
Any process that results in a change in state or activity of a cell (in terms of movement, secretion, enzyme production, gene expression, etc.) as a result of a hydrogen peroxide (H2O2) stimulus.
Identifier: GO:0070301
Parent terms: is a cellular response to reactive oxygen species; is a response to hydrogen peroxide
